Organism: Homo sapiens
Source: Harmonizome dataset TargetScan Predicted Nonconserved microRNA Targets
Set type: microRNA
Association: target gene-microRNA associations predicted using nonconserved miRNA seed sequences
Measurement: association by computational motif search

Genes (63):
- TAFA2 (TAFA chemokine like family member 2)
- NR3C1 (nuclear receptor subfamily 3 group C member 1)
- ATP6V0A4 (ATPase H+ transporting V0 subunit a4)
- ADA2 (adenosine deaminase 2)
- CCDC77 (coiled-coil domain containing 77)
- GPRC5C (G protein-coupled receptor class C group 5 member C)
- KMT5A (lysine methyltransferase 5A)
- GIPR (gastric inhibitory polypeptide receptor)
- KLK15 (kallikrein related peptidase 15)
- MICAL3 (microtubule associated monooxygenase, calponin and LIM domain containing 3)
- ARFGAP2 (ARF GTPase activating protein 2)
- CLCF1 (cardiotrophin like cytokine factor 1)
- LFNG (LFNG O-fucosylpeptide 3-beta-N-acetylglucosaminyltransferase)
- TMEM151B (transmembrane protein 151B)
- GAK (cyclin G associated kinase)
- SOD3 (superoxide dismutase 3)
- IGHMBP2 (immunoglobulin mu DNA binding protein 2)
- C1orf115 (chromosome 1 open reading frame 115)
- ASCL4 (achaete-scute family bHLH transcription factor 4)
- TMEM132C (transmembrane protein 132C)
- DUSP9 (dual specificity phosphatase 9)
- CRNKL1 (crooked neck pre-mRNA splicing factor 1)
- GPC1 (glypican 1)
- LMX1A (LIM homeobox transcription factor 1 alpha)
- LRPAP1 (LDL receptor related protein associated protein 1)
- FAM222A (family with sequence similarity 222 member A)
- SULT4A1 (sulfotransferase family 4A member 1)
- SHOX2 (SHOX homeobox 2)
- MIR1915HG (MIR1915 host gene)
- PICK1 (protein interacting with PRKCA 1)
- CLIP2 (CAP-Gly domain containing linker protein 2)
- A4GALT (alpha 1,4-galactosyltransferase (P1PK blood group))
- LOXL2 (lysyl oxidase like 2)
- ARFGAP1 (ARF GTPase activating protein 1)
- ZBTB45 (zinc finger and BTB domain containing 45)
- TEF (TEF transcription factor, PAR bZIP family member)
- ADGRB1 (adhesion G protein-coupled receptor B1)
- GLI3 (GLI family zinc finger 3)
- TSPAN33 (tetraspanin 33)
- LRRN4CL (LRRN4 C-terminal like)
- MVB12B (multivesicular body subunit 12B)
- DCLK3 (doublecortin like kinase 3)
- MSL3 (MSL complex subunit 3)
- MMACHC (metabolism of cobalamin associated C)
- SAMD4A (sterile alpha motif domain containing 4A)
- NOL3 (nucleolar protein 3)
- ADAMTS14 (ADAM metallopeptidase with thrombospondin type 1 motif 14)
- TXLNA (taxilin alpha)
- OPA3 (outer mitochondrial membrane lipid metabolism regulator OPA3)
- LRCH1 (leucine rich repeats and calponin homology domain containing 1)
- NREP (neuronal regeneration related protein)
- RAI1 (retinoic acid induced 1)
- GPR183 (G protein-coupled receptor 183)
- CDC42BPA (CDC42 binding protein kinase alpha)
- KLHL18 (kelch like family member 18)
- RAB7A (RAB7A, member RAS oncogene family)
- TCEAL3 (transcription elongation factor A like 3)
- IP6K2 (inositol hexakisphosphate kinase 2)
- TACO1 (translational activator of cytochrome c oxidase I)
- SEC61A2 (SEC61 translocon subunit alpha 2)
- CENPBD1P (CENPB DNA-binding domain containing 1, pseudogene)
- LRRC14 (leucine rich repeat containing 14)
- MAP9 (microtubule associated protein 9)

Set: hsa-miR-339-3p
Link: http://www.targetscan.org/cgi-bin/targetscan/vert_70/targetscan.cgi?mirg=hsa-miR-339-3p
